Gene list: T-bar
Species: Homo sapiens
Database: Harmonizome dataset COMPARTMENTS Text-mining Protein Localization Evidence Scores 2025
Link: http://amigo.geneontology.org/amigo/term/GO:0098986
Set type: cellular component
Association: protein-cellular component associations from automated text-mining of biomedical literature
Measurement: association by text-mining

Genes (742):
ERC1, GPX3, GPX6, GPX8, GPX5, GPX7, GPX2, LGALS4, RIMS1, GSR, FBF1, IL6, UNC13B, GPT, TNF, INS, IL1B, HMOX1, DNAJC5, SYT1, CASP3, MB, XDH, SYN3, SYN2,
AKT1, CYP2E1, EARS2, SYN1, PPFIA3, PXDNL, PXDN, IL10, MAPK8IP3, CCL2, PRSS38, POTEF, GAPDH, NFE2L2, ERC2, CSRP1, UNC13A, NRXN1, UBL4A, SLCO6A1, BCL2, NRXN2, H6PD, CYCS, PPFIA1,
GCLM, NLGN1, RIMBP2, PTGS2, ACHE, NQO1, BDNF, TP53, GCLC, TGFB1, RIPK2, SOD1, ICAM1, CACNA1A, NFKB1, EPRS1, MTOR, GPT2, CTBP2, APOE, KEAP1, SHC1, LEP, NLGN4Y, KCTD11,
AGXT, ADIPOQ, KIF1A, OLR1, SYNJ1, ACE, NLGN2, PON1, PPARG, RPS6KB1, SYNJ2, IFNG, CASP9, TAF8, SOD2, PIK3CA, CLSTN1, BAX, IL1A, PIK3CG, PIK3CB, NANOS3, MMP9, ANXA5, NLGN4X,
SIRT1, CYBB, CCDC112, NLGN3, MPO, DRICH1, PARP1, SREBF1, LOX, PPARA, PPP1R9B, HIF1A, VCAM1, SCARB1, LDLR, PPARGC1A, GPX4, CD36, SH2D3C, DMWD, LLGL1, TLR4, JUN, ZNF346, MAP1B,
STXBP5, FCHSD2, HBE1, IL4, SCARB2, STXBP1, CS, RIMS2, PCLO, APOB, MAPK8, IGF1, CXCL8, INSR, STAT3, MAPK3, MYC, APP, MT1E, HMGCR, MIER1, CASP8, HPGDS, CD8A, MAOA,
ARL5B, GSK3B, CKM, PHYH, PIK3C2A, PAH, CKB, SNAP91, CACNA1D, SLC2A4, ADCK2, CKMT1B, CKMT2, IL2, NCF1, ELP3, CALM3, PNLIP, BRSK1, HSPA4, BCL2L1, ADCK1, CRYZ, AMY2A, POLRMT,
ADD2, RPS6KB2, UNC119, CD4, ZBTB22, NFE2, CREB1, IRS1, MAPT, BCHE, MAOB, NTRK2, TH, CALML6, CALML4, CALML5, CALML3, ADD1, HSPA1B, PRSS27, ADD3, EPS15, AMY2B, TXN2, GLRX,
CCL5, ULK1, CYP1A1, ESR1, G6PC2, SYP, UNC13C, AMY1B, CACNA1F, G6PC1, SNAP25, EGF, NOX4, GCG, CAV2, TAMALIN, DNTT, LRRTM2, G6PC3, CUL3, BLTP1, NANOS2, PTEN, EDN1, CTNNB1,
EGLN1, FMR1, XPR1, CAGE1, EPX, STX1A, ACOX1, APAF1, APOA1, RAB3A, AIF1, IL13, PPIF, IL17F, CA2, PRH1, TIMP1, CCL3, MMP2, EGFR, NGEF, NANOS1, PRH2, UQCRC2, FABP1,
ACOD1, GBX1, FOS, SNCA, VAMP2, GCDH, MYB, STON2, FCHSD1, NR3C1, FANK1, HAVCR1, APEX1, GPR139, DNAH8, PRKACB, AHR, HBS1L, PODN, TLR2, NDUFB8, TMEM97, STK11, CTBP1, PRKACG,
CRH, PRKCA, RPTOR, DUOX1, CPLX1, FOXP3, PCK1, ALAD, NGF, AGRN, PCNA, CCL4, NPHS1, BECN1, LEPROT, PIK3C3, DLC1, SOCS3, SPHK1, HPRT1, CSF2, NFKBIA, GUSB, FN1, GRN,
ABCF3, TMEM219, SCD, GEN1, MAP3K5, MMP1, VSIG2, NR0B2, RICTOR, ITGAM, SYT4, ABCA1, ACO2, CACNA1B, IGF2BP3, RETN, TFAM, TNFSF11, BSN, RETNLB, CXCL1, ATM, HSP90AB1, DUOX2, EPHX1,
BLVRA, SHD, DDIT3, TEX101, TSPOAP1, EIF2AK3, PTPRF, EPGN, SELE, SRC, RPH3A, SGK1, HDAC6, ATP12A, NPPA, ATP4A, PPARD, BFAR, OTOF, KIF3A, CA9, KMO, SOD3, TIMM44, HSP90AA1,
MYH14, SPART, POMC, GFAP, SHKBP1, VWF, GLB1, MAP4K2, BMP2, FBXO32, PNMA3, CCAR1, FOXO3, SLC25A4, HECA, CABP4, SFTPD, SLC2A1, ANK2, MCTP1, CDC42, IL18, PPIG, AJM1, CCN2,
SLC6A3, CXCL10, FBXL8, MCTP2, HSPA5, AREG, RHOD, TXNRD1, BACE1, SLC18A3, VDAC1, ATL2, LIPF, CP, CPT2, TNFRSF11B, IL5, ACOX3, PDCD4, UCP1, RPS6KL1, WIPI1, ACACA, FOXL2, RPL32,
MAPK14, UNC50, YME1L1, EEF2K, SIRT3, CD68, SYT2, SS18, B2M, NMNAT3, RBM8A, ZCCHC3, TYR, RAB6A, MYOD1, CTRL, FHDC1, EPHX2, ESR2, TINAGL1, AKR1C4, PLEC, LIAS, CYP2B6, TXNIP,
LCN2, CRY1, IKBKB, FGF7, EIF4B, DUSP6, ART3, CD86, TIMP2, GDNF, SOX9, IFNA1, ATL3, NOX1, RAB3D, CYP4V2, ATAT1, LMNB1, CNTNAP4, PPP1R3A, BBOX1, PAGE5, GHRL, CXXC1, CCND1,
BIN1, SELENOP, GSTM1, CYP27B1, RSU1, LPL, IGDCC3, VAMP1, CASP1, ALDH5A1, JAK2, AMPH, GLO1, KLC4, CDH2, CDIPT, MAP2K4, DHRS11, ADAM17, KLC3, FASN, EXOSC2, RABIF, ETF1, MGST2,
ABCG1, BGLAP, EIF2S2, TAMM41, CX3CL1, ORM1, KLC1, NRAS, CPT1A, SFRP4, NPPB, NR1H4, PPID, CADM1, BCL11B, PINK1, KCNA3, PODXL, HAMP, CRY2, MAPKAP1, ZNF318, ITGB2, CTSK, CARD16,
TRPA1, HMGB1, SV2A, PON3, RAB3C, THY1, CDHR5, PHGDH, RPS6, WNT4, PECAM1, FUS, RAB3B, GADD45GIP1, LONP2, RAB3GAP1, KIF3B, TIMM13, KCNJ2, SREBF2, TFEB, CD2, RPS6KC1, AADAT, CELF2,
HDAC2, SERPINE1, ACP5, SLC17A7, SLC32A1, EEF2, EMC3, DACT1, NFATC1, REL, DGAT2, NTRK1, ORM2, MYD88, PGK1, TMTC1, IDO1, TRIM26, BMPR2, SRXN1, HPX, RGS9BP, EPHA1, LSM3, PTRH2,
CLCA2, SDCBP, MMP3, ACO1, BMP1, HSD17B4, GAD1, DSCAML1, UCHL1, CDK5, SH3GL2, DIABLO, DET1, CD55, DDIT4, ARL13A, BMP4, PRG2, CLPP, IDE, RSPH6A, ARG2, KIRREL1, TUBA4A, NCF2,
UCP2, MLST8, FADS2, VDAC2, SYT12, FOXO1, SYT14, GRM5, ALOX15B, MMP13, MFN2, SQLE, TBL1XR1, PTGES, STAT1, CPO, PDHB, ZDHHC17, EZH2, TUBA1B, TBP, MDM2, PTPRC, RELB, PFN1,
SIRT2, HSPB1, BDKRB2, RPLP0, CASTOR1, PTPRS, CIDEA, RPS6KA1, SULF1, MADD, CCNL2, H3-3B, CES1, H2AX, STAT6, DICER1, MSTN, CYP3A4, MAP2K5, MAPK11, FGF13, OGG1, CYBA, NKRF, PRDX3,
DEGS2, KNG1, SQSTM1, PPL, CXCL12, ITGAX, SRPK3, FGF21, HSPB3, KIF13B, CERS6, TPH1, NETO1, FGF9, SLC27A1, RALA, MAPK9, PIGU, ADH5, NOX5, EIF4E, SIAH1, ELOVL1, CRLS1, RAB5A,
CNTF, TLE4, PMEL, ACSL5, MYF5, ACADS, GCN1, TAC1, HMGA2, XIAP, RSPO3, CYP1B1, MUSK, PRKN, KLK15, CCNJL, COQ8A, PKLR, TJP1, APBA1, RARRES2, EDNRB, TSC2, MMP14, OGA,
CYP7A1, DNMT1, PARK7, NDUFB6, SLC7A11, TNNI3, GATD1, MGAM, BMP7, HS3ST6, BBX, CASP7, CYP1A2, TFDP1, MGP, CACNA1E, CTSS, ABCA4, NTN1, SLC6A4, COMT, PRPS2, ATG5, AOC1, EIF3C,
LIMK1, SLC36A4, SYT7, RCAN1, PDP2, CYP4F3, CDPF1, SLC5A11, UCP3, RRAGD, TUBA3E, GRK7, RBFOX3, FNIP2, RBFOX2, TUBAL3, CSF1, H3C13, NAMPT, SPAST, CDKN2A, H3-4, COQ5, RAPSN, IFNA5,
DAG1, USP19, MFN1, CYP19A1, SLC25A18, MPP2, MYBL2, AKR1B1, PKM, BBC3, SLC5A3, IFNA17, NF1, MYF6, NLRP3, CEL, LTF
